Disease: non-syndromic X-linked intellectual disability 1
Species: Xenopus laevis
Database: Alliance of Genome Resources disease annotations
Description: A non-syndromic X-linked intellectual disability characterized by moderate to severe intellectual disability in males and varying levels of intellectual disability in females that has material basis in hemizygous or heterozygous mutation in the IQSEC2 gene on chromosome Xp11.22.
Identifier: DOID:0112038
Synonyms: INTELLECTUAL DISABILITY, X-LINKED 1; MRX; MRX1; MRX18; MRX78; XLID1
Parent terms: is a non-syndromic X-linked intellectual disability; is a X-linked dominant disease
Evidence codes: IEA electronic annotation

Associated genes (2):
- iqsec2.L (IQ motif and Sec7 domain 2 L homeolog): implicated via orthology, IEA based on IQSEC2 (Hsa)
- iqsec2.S (IQ motif and Sec7 domain 2 S homeolog): implicated via orthology, IEA based on IQSEC2 (Hsa)
